Organism: Dictyostelium discoideum
Source: Gene Ontology annotations
Aspect: molecular function
Evidence codes: ISS sequence or structural similarity

Genes annotated directly (1):
- sdhB (complex II, iron-sulfur protein subunit): enables, ISS

GO term: 3 iron, 4 sulfur cluster binding
Binding to a 3 iron, 4 sulfur (3Fe-4S) cluster; this cluster consists of three iron atoms, with the inorganic sulfur atoms found between the irons and acting as bridging ligands. It is essentially a 4Fe-4S cluster with one iron missing.
Identifier: GO:0051538
Synonyms: 3 Fe 4 S cluster binding; 3 iron, 4 sulphur cluster binding; 3Fe-4S cluster binding; iron-sulfur cluster 3Fe-4S binding; iron-sulphur cluster 3Fe-4S binding; triiron tetrasulfide cluster binding
Parent terms: is a iron-sulfur cluster binding
